hydro-lyase activity
Candidozyma auris, Gene Ontology annotations

Catalysis of the cleavage of a carbon-oxygen bond by elimination of water.

Identifier: GO:0016836
Parent terms: is a carbon-oxygen lyase activity
Child terms with annotated genes: 3-dehydroquinate dehydratase activity (3); 3-isopropylmalate dehydratase activity (1); aconitate hydratase activity (3); carbonate dehydratase activity (1); cystathionine beta-synthase activity (1); dihydroxy-acid dehydratase activity (1); fumarate hydratase activity (2); homoaconitate hydratase activity (2); imidazoleglycerol-phosphate dehydratase activity (1); phosphopyruvate hydratase activity (1); porphobilinogen synthase activity (1); prephenate dehydratase activity (1); pseudouridylate synthase activity (1); tryptophan synthase activity (1); uroporphyrinogen-III synthase activity (1); (3R)-hydroxyacyl-[acyl-carrier-protein] dehydratase activity (1)
Aspect: molecular function
Evidence codes: IEA electronic annotation

Genes annotated directly (2):
- B9J08_000013: enables, IEA
- B9J08_003682: enables, IEA

Further genes annotated to more specific terms (22):
- CJI97_000363
- CJI97_000275
- B9J08_001702
- CJI97_002838
- CJI97_001913
- B9J08_005158
- CJI97_004834
- B9J08_001296
- CJI97_001399
- B9J08_001207
- CJI97_004024
- CJI97_002234
- B9J08_002783
- CJI97_003017
- CJI97_000020
- B9J08_001756
- CJI97_004435
- CJI97_004671
- CJI97_002364
- CJI97_002417
- CJI97_003424
- CJI97_004998
